maturity-onset diabetes of the young type 1
Drosophila melanogaster, Alliance of Genome Resources disease annotations

A maturity-onset diabetes of the young that has material basis in mutation in the HNF4A gene on chromosome 20.

Identifier: DOID:0111099
Synonyms: Diabetes Mellitus Type 2; Mild Juvenile Diabetes Mellitus; MODY1; MODY, Type 1
Parent terms: is a maturity-onset diabetes of the young
Evidence codes: IEA electronic annotation

Associated genes (1):
- Hnf4 (Hepatocyte nuclear factor 4): implicated, CEA (M{UAS-Hnf4.R171W}unspecified) PMID:31875549; CEA (Hnf4<Δ17>|Hnf4<Δ33>) PMID:19254568 | implicated via orthology, IEA based on HNF4A (Hsa), Hnf4a (Mmu)

Shown not to apply (1):
- Hnf4 : not implicated, CEA (M{UAS-Hnf4.R167W}unspecified) PMID:31875549
